GO term: growth hormone-releasing hormone activity
Species: Xenopus tropicalis
Database: Gene Ontology annotations
Description: The action characteristic of growth hormone-releasing hormone, any of a family of peptide hormones that act on the anterior pituitary to stimulate the secretion of growth hormone and exert a trophic effect on the gland.
Identifier: GO:0016608
Synonyms: GHRF activity; GHRH activity
Parent terms: is a hormone activity
Aspect: molecular function
Evidence codes: IEA electronic annotation

Genes annotated directly (1):
- ghrl (ghrelin): enables, IEA
